Organism: Rattus norvegicus
Source: Gene Ontology annotations
Aspect: biological process
Evidence codes: IEA electronic annotation; ISO sequence orthology; ISS sequence or structural similarity

Genes annotated directly (1):
- Zbtb7a (zinc finger and BTB domain containing 7A): involved in, ISS; ISO

Genes annotated directly: acts upstream of or within, ISO (8):
- Tal1 (TAL bHLH transcription factor 1, erythroid differentiation factor)
- L3mbtl3 (L3MBTL histone methyl-lysine binding protein 3)
- Klf1 (KLF transcription factor 1)
- Hemgn (hemogen)
- Hbz (hemoglobin subunit zeta)
- Pla2g10 (phospholipase A2, group X)
- Ercc2 (ERCC excision repair 2, TFIIH core complex helicase subunit)
- Klf2 (KLF transcription factor 2)

Genes annotated directly: involved in, IEA; ISO (4):
G6pd Bap1 Nemp1 Heatr3

Shown not to apply (1):
- Ankle1 (ankyrin repeat and LEM domain containing 1): involved in, ISO

Further genes annotated to more specific terms (5):
Diaph3, Hdac6, Plek2, Rac1, Rac2

GO term: erythrocyte maturation
A developmental process, independent of morphogenetic (shape) change, that is required for an erythrocyte to attain its fully functional state.
Identifier: GO:0043249
Synonyms: RBC maturation; red blood cell maturation
Parent terms: is a cell maturation; part of erythrocyte development
Child terms with annotated genes: enucleate erythrocyte maturation (6)
